Compound: trilaciclib
Species: Homo sapiens
Database: DrugCentral

Targets (10):
- CDK1 (cyclin dependent kinase 1): inhibitor; pIC50 5.53; kinase
- CDK2 (cyclin dependent kinase 2): inhibitor; pIC50 5.72; kinase
- CDK4 (cyclin dependent kinase 4): inhibitor; mechanism of action; pIC50 9; kinase
- CDK5 (cyclin dependent kinase 5): inhibitor; pIC50 5.83; kinase
- CDK6 (cyclin dependent kinase 6): inhibitor; mechanism of action; pIC50 8.4; kinase
- CDK7 (cyclin dependent kinase 7): inhibitor; pIC50 5.33; kinase
- CDK9 (cyclin dependent kinase 9): inhibitor; pIC50 7.3; kinase
- FLT3 (fms related receptor tyrosine kinase 3): inhibitor; pKd 9.15; kinase
- NEK10 (NIMA related kinase 10): inhibitor; pKd 9.57; kinase
- NUAK2 (NUAK family kinase 2): inhibitor; pKd 9.15; kinase
